Early transit-amplifying prostate epithelial cell, Prostate
Homo sapiens, CellMarker 2.0

Cell Ontology: CL:0002231
Papers: Prostate stem cell antigen is a marker of late intermediate prostate epithelial cells. Molecular cancer research : MCR 2002 (PMID 12496358)
Tissue: Prostate
Condition: normal

Marker genes (1):
- PSCA (prostate stem cell antigen): experiment (PMID 12496358)
